Organism: Homo sapiens
Source: Enrichr library Cancer Cell Line Encyclopedia
Set type: genes highly expressed in a cancer cell line relative to other lines
Resource: https://portals.broadinstitute.org/ccle/home

Genes (327):
ABAT, ABLIM2, ABTB3, ACTL6B, ADAMTSL2, ADCYAP1, ADGRB1, ADGRB3, ADRA2A, AK9, AKAP5, ALX3, AMER2, APC2, ARHGAP19-SLIT1, ARHGEF19, ARHGEF7, ASCL1, ASTN2, ATCAY, ATP2B3, ATP6V1C2, ATP8A2, B3GAT1, BARX1,
BRSK2, BSN, BTBD17, C14orf132, C2CD2L, C2orf80, CACNA1A, CACNA1B, CACNA2D1, CALCB, CAMK2B, CAMK2N2, CAMSAP1, CASTOR3P, CBFA2T2, CBLN1, CBLN2, CCDC177, CCDC39, CCP110, CELF4, CFAP91, CHGA, CIDEB, CNTNAP2,
COL2A1, CRABP1, CRMP1, CRTAC1, CTNNA2, CTNND2, CXCL17, DBH-AS1, DCAF5, DCX, DGKB, DLG2, DLK1, DLL3, DNAL1, DOCK3, DOK6, DPF1, DPP6, DUSP26, EFS, EGFEM1P, ELAVL1, ELAVL3, ELAVL4,
EMILIN3, ENHO, ENOX2, ESPN, EXOC5, FABP7, FAM167A-AS1, FAM181A, FBLN7, FGF14, FGF9, FLJ22184, FLJ43390, FLRT1, FNDC5, FOXG1, FRAS1, FRMPD3, FUT9, FXYD6, GAD2, GADD45G, GAS2, GHRH, GLT1D1,
GNAO1, GNG3, GPR12, GPR137C, GPR6, GPR83, GPR88, GRIA1, GRIK3, GRIK5, GRM2, GRP, HDAC5, HES5, HHATL, HMCN2, HMX2, HOXD1, HOXD10, HOXD9, IGSF9, IGSF9B, INSM1, IQCN, IRX2,
ISL1, KALRN, KCNA1, KCNA5, KCNA6, KCNB1, KCNH8, KCNK17, KCNK3, KCNT2, KHDRBS2, KIAA1549, KIF1A, KIF26A, KIRREL3, KLHL32, KLK11, KLK12, KSR2, LBX1-AS1, LGALS14, LHFPL3, LHFPL4, LINC00626, LINC01512,
LINC01551, LOC100506343, LOC100507224, LOC100507353, LOC283588, LOC283731, LOC645321, LOC728052, LRFN5, LRRC55, LY6H, MADD, MAGEA10, MAGEC1, MAGEC3, MAP6, MARK3, MAST1, MBNL3, MED17, MFSD2A, MIAT, MICAL2, MIR7-3HG, MPPED1,
MSI1, MTMR7, MYCL, MYO3A, MYT1, NACAD, NAIF1, NALF2, NAPB, NCOA6, NEB, NELL1, NEUROG1, NEUROG2, NEUROG3, NGF, NHLH1, NKAIN2, NKAIN3, NKX2-1, NKX2-1-AS1, NNAT, NPAS4, NRIP2, OPRK1,
OTOS, OTULINL, PABPC5, PACS2, PAK5, PCDH8, PCDHA6, PCDHA9, PCDHB3, PCDHB4, PCP4, PCP4L1, PCSK1, PCSK2, PDE1A, PDE6B, PDZD4, PEX5L, PGAM2, PGBD5, PGF, PIPOX, PLA2G3, PLEKHG4B, POMC,
PPIE, PPIEL, PPM1A, PPM1L, PPP1R13B, PRDM10, PRDM13, PRIMA1, PRPH, PTPRO, RAB2B, RAB9B, RALGPS1, RBFOX3, RCAN2, RCOR2, REC8, RHBDL3, RIMBP2, RIMKLA, RIMS2, RIMS4, RIPPLY3, RNF183, RPS6KA6,
RTL5, RTN1, RTP1, SALL3, SBK1, SCGB1D2, SCN11A, SCN4B, SEMA6D, SERTM1, SEZ6, SEZ6L, SFTA3, SH3GL2, SHD, SIX1, SIX4, SIX6, SLC17A6, SLC17A7, SLC22A17, SLC25A25, SLC25A53, SLC35F1, SLC44A5,
SLC4A8, SLIT1, SMAD9, SMTNL1, SNAP91, SNCAIP, SOCS4, SORCS2, SOX1, SOX11, SP8, SPMIP5, SRRM4, ST18, ST8SIA3, STOX1, SVOP, TAFA5, TAGLN3, TAS2R10, TBX19, TBX5, TCEAL2, TCP10L, TECTA,
TFCP2L1, TIGD3, TMEM132D, TMEM132E, TMEM145, TMEM151B, TMEM35A, TOX, TPPP, TRIT1, TSPAN11, TTBK1, TXNDC16, UBE2QL1, UBR7, UCP3, UGT3A1, UNC79, WNK3, XKR4, XKR6, XPR1, ZCCHC18, ZDHHC15, ZIC3,
ZMAT4, ZNF436

Gene list: NCIH2141 LUNG
